GO0048839 inner ear development
Rattus norvegicus, miEAA, miRWalk GO mature

microRNAs (14):
rno-miR-190a-5p, rno-miR-221-3p, rno-miR-124-3p, rno-let-7d-5p, rno-miR-320-3p, rno-miR-338-3p, rno-miR-134-5p, rno-miR-222-3p, rno-miR-30c-5p, rno-miR-1-3p, rno-miR-383-5p, rno-miR-376b-5p, rno-miR-30a-5p, rno-miR-206-3p
